Organism: Rattus norvegicus
Source: Rat Genome Database, Mammalian Phenotype annotations

Genes whose perturbation gives this phenotype (1):
- Nppc (natriuretic peptide C): PMID:29566041

Phenotype: short tibia
reduced length of the medial and larger bone of the lower leg
Identifier: MP:0002764
Synonyms: decreased tibia length
Parent terms: is a abnormal tibia morphology; is a decreased length of long bones
